# DNA damage tolerance

Organism: Arabidopsis thaliana
Source: Gene Ontology annotations
Aspect: biological process
Evidence codes: IBA biological aspect of ancestor; IEA electronic annotation; IGI genetic interaction; IMP mutant phenotype

A process that promotes the bypass of single-stranded DNA lesions encountered by DNA polymerases during DNA replication, thereby preventing replication fork stalling and allowing completion of DNA replication without removing the damage.

Genes annotated directly (7):
- ETG1 (E2F target protein 1 (ETG1)): acts upstream of or within, IMP PMID:20090939
- MMZ1 (MMS ZWEI homologue 1): acts upstream of or within, IGI with SGD:S000003055 PMID:18178771 | involved in, IBA; IEA
- MMZ2 (MMS ZWEI homologue 2): acts upstream of or within, IGI with SGD:S000003055 PMID:18178771 | involved in, IBA; IEA
- MMZ3 (MMS ZWEI homologue 3): acts upstream of or within, IGI with SGD:S000003055 PMID:18178771 | involved in, IBA; IEA
- UBC35 (ubiquitin-conjugating enzyme 35): acts upstream of or within, IGI with SGD:S000002499 PMID:18178771 | involved in, IBA
- UBC36 (ubiquitin-conjugating enzyme 36): involved in, IBA
- UEV1D-4 (ubiquitin E2 ): acts upstream of or within, IGI with SGD:S000003055 PMID:18178771 | involved in, IBA; IEA

Further genes annotated to more specific terms (8):
- POLH (Y-family DNA polymerase H)
- PCNA2 (proliferating cell nuclear antigen 2)
- DPB2 (DNA polymerase epsilon subunit B2)
- REV1 (DNA-directed DNA polymerase)
- AT1G49980 (DNA/RNA polymerases superfamily protein)
- AT5G52800 (DNA primase)
- REV3 (recovery protein 3)
- PCNA1 (proliferating cellular nuclear antigen 1)

Identifier: GO:0006301
Synonyms: postreplication DNA repair; postreplication repair
Parent terms: is a DNA metabolic process; is a DNA damage response; part of DNA replication
Child terms with annotated genes: translesion synthesis (8)
